Organism: Rattus norvegicus
Source: Gene Ontology annotations
Aspect: molecular function
Evidence codes: EXP inferred from experiment; IEA electronic annotation; ISO sequence orthology

Genes annotated directly (2):
- Acsl1 (acyl-CoA synthetase long-chain family member 1): enables, EXP PMID:10198260; IEA
- Slc27a2 (solute carrier family 27 member 2): enables, IEA; ISO

GO term: pristanate-CoA ligase activity
Catalysis of the reaction: ATP + pristanate + CoA = AMP + diphosphate + pristanoyl-CoA.
Identifier: GO:0070251
Synonyms: pristanate:CoA ligase (AMP-forming); pristanoyl-CoA ligase activity
Parent terms: is a CoA-ligase activity
